Organism: Danio rerio
Source: Gene Ontology annotations
Aspect: biological process
Evidence codes: IMP mutant phenotype; ISS sequence or structural similarity

Genes annotated directly (3):
- batf (basic leucine zipper ATF-like transcription factor): involved in, ISS
- ikzf1 (IKAROS family zinc finger 1 (Ikaros)): acts upstream of or within, IMP PMID:36496511
- irf4a (interferon regulatory factor 4a): acts upstream of or within, IMP PMID:26300447

Further genes annotated to more specific terms (1):
pak1

GO term: lymphoid progenitor cell differentiation
The process in which a precursor cell type acquires the specialized features of a lymphoid progenitor cell. Lymphoid progenitor cells include progenitor cells for any of the lymphoid lineages.
Identifier: GO:0002320
Parent terms: is a hematopoietic progenitor cell differentiation
Child terms with annotated genes: pro-T cell differentiation (1)
